Organism: Homo sapiens
Source: MSigDB 2026.2.Hs, GO biological process

Members (76):
- ARG1 (arginase 1)
- ARG2 (arginase 2)
- ATM (ATM serine/threonine kinase)
- BMP4 (bone morphogenetic protein 4)
- BTK (Bruton tyrosine kinase)
- BTLA (B and T lymphocyte associated)
- BTN2A2 (butyrophilin subfamily 2 member A2)
- CCL8 (C-C motif chemokine ligand 8)
- CD274 (CD274 molecule)
- CD300A (CD300a molecule)
- CDKN2A (cyclin dependent kinase inhibitor 2A)
- CEBPB (CCAAT enhancer binding protein beta)
- CR1 (complement C3b/C4b receptor 1 (Knops blood group))
- CRP (C-reactive protein)
- CRTAM (cytotoxic and regulatory T cell molecule)
- CTLA4 (cytotoxic T-lymphocyte associated protein 4)
- DLG5 (discs large MAGUK scaffold protein 5)
- ENPP3 (ectonucleotide pyrophosphatase/phosphodiesterase 3)
- FCGR2B (Fc gamma receptor IIb)
- FOXJ1 (forkhead box J1)
- FOXP3 (forkhead box P3)
- GAL (galanin and GMAP prepropeptide)
- GLMN (glomulin)
- GNRH1 (gonadotropin releasing hormone 1)
- GPNMB (glycoprotein nmb)
- GREM1 (gremlin 1, DAN family BMP antagonist)
- GSTP1 (glutathione S-transferase pi 1)
- HAVCR2 (hepatitis A virus cellular receptor 2)
- HLA-DRB1 (major histocompatibility complex, class II, DR beta 1)
- HLA-E (major histocompatibility complex, class I, E)
- HLA-G (major histocompatibility complex, class I, G)
- IHH (Indian hedgehog signaling molecule)
- IL10 (interleukin 10)
- IL33 (interleukin 33)
- IL4I1 (interleukin 4 induced 1)
- LAPTM5 (lysosomal protein transmembrane 5)
- LGALS9 (galectin 9)
- LGALS9B (galectin 9B)
- LGALS9C (galectin 9C)
- LILRB1 (leukocyte immunoglobulin like receptor B1)
- LILRB2 (leukocyte immunoglobulin like receptor B2)
- LILRB4 (leukocyte immunoglobulin like receptor B4)
- LST1 (leukocyte specific transcript 1)
- LYN (LYN proto-oncogene, Src family tyrosine kinase)
- MIR181C (microRNA 181c)
- MIR185 (microRNA 185)
- MNDA (myeloid cell nuclear differentiation antigen)
- PDCD1LG2 (programmed cell death 1 ligand 2)
- PHF7 (PHD finger protein 7)
- PLA2G2A (phospholipase A2 group IIA)
- PLA2G2D (phospholipase A2 group IID)
- PLA2G2F (phospholipase A2 group IIF)
- PLA2G5 (phospholipase A2 group V)
- PRKAR1A (protein kinase cAMP-dependent type I regulatory subunit alpha)
- PRNP (prion protein (Kanno blood group))
- PTPN11 (protein tyrosine phosphatase non-receptor type 11)
- RC3H1 (ring finger and CCCH-type domains 1)
- RIPOR2 (RHO family interacting cell polarization regulator 2)
- SCRIB (scribble planar cell polarity protein)
- SDC4 (syndecan 4)
- SLC4A2 (solute carrier family 4 member 2)
- SOX11 (SRY-box transcription factor 11)
- SPN (sialophorin)
- TARM1 (T cell-interacting, activating receptor on myeloid cells 1)
- TMEM131L (transmembrane 131 like)
- TNFAIP3 (TNF alpha induced protein 3)
- TNFRSF13B (TNF receptor superfamily member 13B)
- TNFRSF14 (TNF receptor superfamily member 14)
- TNFRSF21 (TNF receptor superfamily member 21)
- TWSG1 (twisted gastrulation BMP signaling modulator 1)
- TYROBP (transmembrane immune signaling adaptor TYROBP)
- VSIG4 (V-set and immunoglobulin domain containing 4)
- VSIR (V-set immunoregulatory receptor)
- VTCN1 (V-set domain containing T cell activation inhibitor 1)
- XCL1 (X-C motif chemokine ligand 1)
- ZBTB7B (zinc finger and BTB domain containing 7B)

Gene set: GOBP_NEGATIVE_REGULATION_OF_LEUKOCYTE_PROLIFERATION
negative regulation of leukocyte proliferation
Exact source: GO:0070664
